Compound: LUMIRACOXIB
Species: Homo sapiens
Database: Probes & Drugs

Targets (5):
- PTGS1 (prostaglandin-endoperoxide synthase 1): inhibitor; biochemical pActivity 8.15
- ABCB11 (ATP binding cassette subfamily B member 11): biochemical pActivity 4.06
- PPARG (peroxisome proliferator activated receptor gamma): biochemical pActivity 5.82
- PTGS2 (prostaglandin-endoperoxide synthase 2): inhibitor; biochemical pActivity 6.49; cellular pActivity 6.89; drug target
- NR1I3 (nuclear receptor subfamily 1 group I member 3): biochemical pActivity 6.26
